GO term: response to heat
Species: Candida albicans SC5314
Database: Gene Ontology annotations
Description: Any process that results in a change in state or activity of a cell or an organism (in terms of movement, secretion, enzyme production, gene expression, etc.) as a result of a heat stimulus, a temperature stimulus above the optimal temperature for that organism.
Identifier: GO:0009408
Parent terms: is a response to stress; is a response to temperature stimulus
Child terms with annotated genes: heat acclimation (2); cellular response to heat (49); filamentous growth of a population of unicellular organisms in response to heat (19)
Aspect: biological process
Evidence codes: IMP mutant phenotype

Genes annotated directly (1):
- YAF9 (Yaf9p): acts upstream of or within, IMP PMID:38376217

Further genes annotated to more specific terms (51):
- BMH1 (14-3-3 family protein)
- TPS1 (alpha,alpha-trehalose-phosphate synthase (UDP-forming) TPS1)
- RFX2 (Rfx2p)
- FMP28
- MKC1 (mitogen-activated serine/threonine-protein kinase)
- MYO2 (myosin 2)
- HSP60 (chaperone ATPase)
- KEX2 (kexin)
- CPH2 (Cph2p)
- HGT1 (Hgt1p)
- SRV2 (adenylate cyclase-binding protein)
- CAALFM_CR08420WA (uncharacterized protein)
- HSP104 (chaperone ATPase)
- GZF3 (Gzf3p)
- HSP70 (Hsp70 family chaperone)
- OCH1 (Och1p)
- CBK1 (serine/threonine protein kinase)
- CWT1 (Cwt1p)
- RAS1 (Ras family GTPase)
- PHO81 (Pho81p)
- MNN9 (mannosyltransferase complex subunit)
- HSP21 (Hsp21p)
- MET6 (5-methyltetrahydropteroyltriglutamate-homocysteine S-methyltransferase)
- GPR1 (Gpr1p)
- CSH3 (Csh3p)
- ZCF13 (Zcf13p)
- CTA8 (stress-responsive transcription factor)
- YDJ1 (type I HSP40 co-chaperone)
- BCY1 (cAMP-dependent protein kinase regulatory subunit)
- SMT3 (SUMO family protein)
- HOG1 (mitogen-activated protein kinase)
- TPS2 (trehalose-phosphatase)
- HGT4 (glucose sensor)
- UBI4 (ubiquitin)
- MSB2 (Msb2p)
- CYR1 (adenylate cyclase)
- NUP60 (FG-nucleoporin)
- ESS1 (peptidylprolyl isomerase)
- HAP5 (Hap5p)
- HSP90 (Hsp90 family chaperone)
- PCL1 (Pcl1p)
- SIT4 (type 2A-related serine/threonine-protein phosphatase)
- SNF6
- MDS3 (Mds3p)
- STP2 (Stp2p)
- HMS1 (Hms1p)
- IML3
- HSP78 (chaperone ATPase)
- SNF5 (Snf5p)
- SSK1 (mitogen-activated protein kinase kinase kinase)
- GPA2 (guanine nucleotide-binding protein subunit alpha)
